Set: ZNF91
Species: Homo sapiens
Database: Harmonizome dataset Pathway Commons Protein-Protein Interactions
Description: zinc finger protein 91. The ZNF91 gene encodes a zinc finger protein of the KRAB (Kruppel-associated box) subfamily (Bellefroid et al., 1991, 1993 [PubMed 2023909] [PubMed 8467795]).[supplied by OMIM, May 2010] (NCBI Entrez Gene Database, 7644)
Link: http://www.ncbi.nlm.nih.gov/gene/7644
Set type: interacting protein
Association: protein-protein associations from low-throughput or high-throughput protein-protein interaction data
Measurement: association by data aggregation

Genes (7):
CHMP5 ELAVL1 HTT NDEL1 SUMO1 SUMO3 UBC
